# arteriovenous malformation

Organism: Mus musculus
Source: Mouse Genome Informatics, Mammalian Phenotype annotations of single-gene genotypes

fusion of an artery and vein without an intervening capillary bed

Genes whose perturbation gives this phenotype (16):
- 1700067K01Rik (RIKEN cDNA 1700067K01 gene): 1700067K01Rik<tm2a(KOMP)Wtsi>/1700067K01Rik<tm2a(KOMP)Wtsi>
- Actn4 (actinin alpha 4): Actn4<tm1a(EUCOMM)Wtsi>/Actn4<tm1a(EUCOMM)Wtsi>
- Myo9a (myosin IXa): Myo9a<tm1b(EUCOMM)Wtsi>/Myo9a<tm1b(EUCOMM)Wtsi>
- Gdf2 (growth differentiation factor 2): Gdf2<tm1Sjl>/Gdf2<tm1Sjl> PMID:22566602
- Chtop (chromatin target of PRMT1): Chtop<tm1a(EUCOMM)Wtsi>/Chtop<tm1a(EUCOMM)Wtsi>
- Slc20a2 (solute carrier family 20, member 2): Slc20a2<tm1a(EUCOMM)Wtsi>/Slc20a2<tm1a(EUCOMM)Wtsi>
- Acvrl1 (activin A receptor, type II-like 1): Acvrl1<tm1Enl>/Acvrl1<tm1Enl> PMID:10716993; Acvrl1<tm1Dyl>/Acvrl1<tm1Dyl> PMID:11062473
- Bmp10 (bone morphogenetic protein 10): Bmp10<tm1Shou>/Bmp10<tm1Shou> PMID:23812757
- Prrc2b (proline-rich coiled-coil 2B): Prrc2b<tm1a(EUCOMM)Wtsi>/Prrc2b<tm1a(EUCOMM)Wtsi>
- Tmem100 (transmembrane protein 100): Tmem100<tm1.1Ysai>/Tmem100<tm1.1Ysai> PMID:22783020
- Fut8 (fucosyltransferase 8): Fut8<em1(IMPC)Wtsi>/Fut8<em1(IMPC)Wtsi>
- Dll4 (delta like canonical Notch ligand 4): Dll4<tm1Grid>/Dll4<+> PMID:15466160
- Ltap1 (lipid transport auxiliary protein 1): 4933434E20Rik<tm1a(EUCOMM)Wtsi>/4933434E20Rik<tm1a(EUCOMM)Wtsi>
- Mgp (matrix Gla protein): Mgp<tm1Kry>/Mgp<tm1Kry> PMID:21765215
- Rbpj (recombination signal binding protein for immunoglobulin kappa J region): Rbpj<tm1Kyo>/Rbpj<tm1Kyo> PMID:15466160
- Col4a2 (collagen, type IV, alpha 2): Col4a2<em1(IMPC)Wtsi>/Col4a2<em1(IMPC)Wtsi>

Further genes annotated to more specific terms (5):
- b2b3121.2Clo
- b2b3121Clo
- Chst11 (carbohydrate sulfotransferase 11)
- Sh3pxd2a (SH3 and PX domains 2A)
- Slc25a20 (solute carrier family 25 (mitochondrial carnitine/acylcarnitine translocase), member 20)

Identifier: MP:0006093
Synonyms: AVM
Parent terms: is a abnormal blood vessel morphology
Child terms with annotated genes: pulmonary arteriovenous malformation (1); cerebral arteriovenous malformation (5)
